GO term: regulation of neurotrophin TRK receptor signaling pathway
Species: Rattus norvegicus
Database: Gene Ontology annotations
Description: Any process that modulates the frequency, rate or extent of the neurotrophin TRK receptor signaling pathway.
Identifier: GO:0051386
Synonyms: regulation of nerve growth factor receptor signalling pathway; regulation of NGF receptor signaling pathway; regulation of NGF receptor signalling pathway
Parent terms: is a regulation of signal transduction; is a regulation of cellular response to growth factor stimulus
Regulates: regulates neurotrophin TRK receptor signaling pathway
Child terms with annotated genes: negative regulation of neurotrophin TRK receptor signaling pathway (5); positive regulation of neurotrophin TRK receptor signaling pathway (7)
Aspect: biological process
Evidence codes: ISO sequence orthology; ISS sequence or structural similarity

Genes annotated directly (4):
- Ulk1 (unc-51 like autophagy activating kinase 1): acts upstream of or within, ISO
- Dok5 (docking protein 5): acts upstream of or within, ISO
- Zdhhc17 (zDHHC palmitoyltransferase 17): involved in, ISS; ISO
- Slc9a6 (solute carrier family 9 member A6): acts upstream of or within, ISO

Further genes annotated to more specific terms (12):
- Cyfip2 (cytoplasmic FMR1 interacting protein 2)
- Ppp2r5b (protein phosphatase 2, regulatory subunit B', beta)
- Sh3glb1 (SH3 domain -containing GRB2-like endophilin B1)
- Agt (angiotensinogen)
- Ptprf (protein tyrosine phosphatase, receptor type, F)
- Spry2 (sprouty RTK signaling antagonist 2)
- Tmem108 (transmembrane protein 108)
- Agtr2 (angiotensin II receptor, type 2)
- Cyfip1 (cytoplasmic FMR1 interacting protein 1)
- Ngf (nerve growth factor)
- Wasf1 (WASP family member 1)
- Spry1 (sprouty RTK signaling antagonist 1)
